Organism: Homo sapiens
Source: Harmonizome dataset Klijn et al., Nat. Biotechnol., 2015 Cell Line Gene CNV Profiles
Set type: cell line
Association: gene-cell line associations by copy number variation of gene across cell lines
Measurement: copy number variation by microarray

High copy number (775):
CAPN8, HBM, HBA2, DMTN, LOC389607, ERICH1, PEBP4, HBZ, BIN3, BIN3-IT1, CCAR2, EGR3, PDLIM2, HR, LGI3, C8orf58, FHIP2B, PHYHIP, REEP4, NUDT18, EPHX2, BMP1, LOC401442, SORBS3, GFRA2,
R3HCC1, SCARA5, LOC286114, FAM90A20, SFTPC, RHOBTB2, CHRNA2, DOK2, NPM2, LINC00965, FAM90A13, FAM90A5, FAM90A15, FAM90A3, DOCK5, LZTS1, POLR3D, CHMP7, MIR320A, FAM66B, USP17L1, DEFB109B, USP17L4, ZNF705G, LOXL2,
DLGAP2, PSD3, CLU, NUGGC, LOC100507156, PTK2B, XPO7, LOC100507071, FGF17, TNFRSF10B, KBTBD11, USP17L3, FAM66E, USP17L8, MIR548I3, FAM90A12, ANO5, ZNF705B, DEFB4B, SPAG11B, FAM90A7, FAM90A9, DEFB104A, FAM90A8, FAM90A10,
FAM90A19, DEFB4A, PRR23D2, FAM90A18, DEFB105B, DEFB103A, DEFB107A, DEFB107B, DEFB104B, DEFB103B, DEFB106A, SPAG11A, DEFB106B, FAM90A14, DEFB105A, PRR23D1, LZTS1-AS1, KCTD9, FAM86B3P, CDCA2, MCPH1, TNFRSF10A, MYOM2, TNFRSF10A-DT, PIWIL2,
LOC286083, GNRH1, TNFRSF10D, ANGPT2, MIR4287, XKR6, DPYSL2, CSGALNACT1, MIR3674, SLC39A14, NKX2-6, NEFL, CLN8, ARHGEF10, NELL1, ENTPD4, NEFM, C8orf74, SCARA3, MIR596, MIR4286, TNFRSF10C, SLC18A1, ATP6V1B2, NKX3-1,
PPP3CC, LOC254896, LOC286059, ELP3, SLC25A37, LOC100131395, LOC100287015, MSRA, CSMD1, MIR598, FAM87A, ADAM7, TRIM35, DEFA5, STMN4, EBF2, PNMA2, DEFA1, DEFA1B, DEFT1P, DEFT1P2, DEFA3, LOC100507530, DEFA4, MTMR7,
INTS9, GAS2, DEFA10P, XKR5, LOC157273, SH2D4A, STC1, ADAMDEC1, MIR3622B, MIR3622A, PNOC, AGPAT5, ZNF395, MIR4659B, MIR4659A, FANCF, LPL, NAT1, RP1L1, ADAM28, EXTL3, ADRA1A, SOX7, PRSS55, BLK,
DEFB136, MTMR9, SLC17A6, PBK, CCDC25, PDGFRL, MIR124-1, MIR124-1HG, TRMT9B, LINC00208, NAT2, MIR1322, FBXO16, PINX1, MIR548H4, GS1-24F4.2, DLC1, DEFB134, PPP1R3B, DEFB135, BNIP3L, SLC7A2, LOC100128993, DEFA6, PPP2R2A,
SVIP, FAM66A, FDFT1, NEIL2, MTUS1, LOC649352, ESCO2, SLC6A5, LINC02905, NSAP11, DEFB1, GSR, UBXN8, SLC35G5, TUSC3, MIR4660, SGCZ, KIF13B, OR4F21, GATA4, LOC100129129, RPL23AP53, CTSB, HMBOX1, ZNF596,
CCDC179, MIR548V, FAM86B2, DEFB109A, LOC100506990, FAM90A25P, RBPMS, ZDHHC2, DEFB130A, MIR3148, GTF2E2, PRAG1, TDH, LINC02209, LEPROTL1, SARAF, ERI1, FGL1, MBOAT4, RAB3C, DCTN6, SMIM18, FAM167A-AS1, VPS37A, CNOT7,
RBPMS-AS1, FZD3, DUSP4, PCM1, GAPT, PLK2, ZNF705D, LOC100133267, INTS10, LOC729732, MIR4288, FAM167A, MFHAS1, FAM86B1, FAM85A, FAM90A2P, MSR1, MIR548AE2, FBXO25, FAM66D, USP17L7, USP17L2, LOC392196, WRN, PURG,
PCSK9, LONRF1, ASAH1, MIR3926-1, MIR3926-2, FGF20, LOC340357, LINC00589, MICU3, MIR383, CLDN23, TDRP, C8orf48, TMEM61, BSND, LOC100506047, UBE2M, CHMP2A, TRIM28, NRG1, LOC100131691, MZF1, CENPBD2P, RNF122, SNORD13,
DUSP26, TTI2, MAK16, UNC5D, POFUT3, NRG1-IT3, CT62, PTPRN2, GALNT17, KCNU1, AUTS2, MIR3687-1, MIR3648-1, TEKT4P2, LOC100507468, LOC100506585, GET4, MIR3914-2, MIR3914-1, LOC100507420, RAB11FIP1, SUN1, BRF2, ADGRA2, LOC728024,
ERLIN2, PLPBP, ATP11AUN, POM121, TRIM74, LOC100093631, NSUN5P2, NCF1B, STAG3L3, GTF2IRD2P1, CAPN2, NSUN5, DNAAF5, GOT1L1, MIR153-2, LOC100507403, RBM33, ZNF703, SHH, CALN1, MIR595, ADRB3, SPDYE7P, POR, MIR5707,
PRKAR1B, FZD9, TRIM50, LOC389602, FKBP6, TMUB1, FASTK, SLC4A2, GPER1, CDK5, POMK, DGAT2L7P, SFRP1, AGAP3, EPHB4, ASIC3, SP2, CHLSN, LOC100506325, TMEM120A, ZAN, THAP1, EIF4EBP1, CDK5RAP3, LOC100506557,
ABCB8, PLOD3, SLC12A9, MDH2, STYXL1, SNORA14A, HGSNAT, MIR4651, MIR548AO, MOGAT3, TRIP6, LINC01005, PNPO, FNTA, DNAJB6, GTF2I, GTF2IP1, GTF2IRD2B, CASTOR2, NCF1C, PMS2P2, STAG3L1, ZNHIT1, POP7, EPO,
HOOK3, RHBDD2, RCC1L, MIR486-1, SBDSP1, RNF170, ZNF727, GIGYF1, POM121C, PLXNA4, SNTG1, STAG3L2, PMS2P5, OR11H2, DUXAP9, LOC100653149, POTEM, TRIM73, NSUN5P1, LOC541473, ATG9B, GTF2IRD2, PRR15L, MIR4469, BAZ1B,
NCF1, ASH2L, GTF2IRD1, TACC1, SRRT, CLDN15, GPAT4, TMEM270, NAT16, PLEKHA2, FAM20C, MUC3A, POTEA, TBL2, SRRM3, LOC100507651, DNAJC30, BUD23, TYW1B, STAR, BCL7B, SPDYE5, HTRA4, PMS2P3, IKBKB,
PXDNL, STX1A, RFC2, POLB, FIS1, CLDN4, CLIP2, METTL27, UFSP1, ACHE, DKK4, LAT2, MIR590, FGFR1, CHRNA6, GNB2, NKX6-3, HSPB1, CUX1, LSM1, CHRNB3, PCOLCE-AS1, PCOLCE, FBXO24, ASB10,
MIR4284, MOSPD3, TFR2, ACTL6B, LINC01289, MUC3B, DRC11L, MLXIPL, MAD1L1, RNF5P1, ZMAT4, ST18, GBX1, LOC100507464, EIF4H, TRIM56, TM2D2, SDR16C6P, BAG4, CHCHD7, MUC12, VGF, LOC100506302, CLDN3, ABHD11,
SLC20A2, ZNF862, NKAIN3, VPS37D, LINC03042, DDHD2, LRCH4, AP1S1, PLPP5, BICDL3P, MUC17, SERPINE1, PRKDC, SDR16C5, YWHAG, ZNF735, COL26A1, ZFAND2A, ANK1, SAP25, ADAM9, MAPK15, CCDC166, GINS4, AGFG2,
HIP1, NSD3, XKR4, TTTY13, LINC02878, MIR4650-2, TSNARE1, IFT22, MIR4653, TTPA, SACK1H, VDAC3, CEBPD, KCNH2, MIR124-2HG, CLXN, GGH, LETM2, SPIDR, MIR4664, BPNT2, IQANK1, NOS3, ACTR3B, ATP6V0E2,
IDO1, LINC00588, LOC100128374, ATP6V0E2-AS1, MIR124-2, MCM4, IDO2, TCIM, GOLGA7, CYP7B1, ZNF107, MIR4655, PLEC, LOC286177, DYNC2I1, ABCF2, ATP5MF, ZNF679, CPSF4, ATP5MF-PTCD1, ELFN1, MIR661, TTTY22, SSC4D, TTTY7B,
TTTY8, TTTY1, TTTY2, TTTY21, PENK, ELN, ZP3, PLAG1, FOXL3-OT1, LOC100131372, LOC442497, PLAT, BHLHE22, LOC401463, ADAM32, LOC641746, CHD7, ZNF680, ZNF707, UBE2V2, TBXAS1, NRBP2, LOC286178, CLVS1, LIMK1,
CCL24, LINC00689, AP3M2, MIR106B, MIR25, MCM7, MIR93, AP4M1, TAF6, CNPY4, MBLAC1, YWHAEP1, CHPF2, GPR146, TSPY8, TTTY20, TSPY1, FAM197Y7, TSPY3, FAM197Y3, RBMY3AP, FAM197Y2, FAM197Y1, FAM197Y8, TSPY4,
FAM197Y5, FAM197Y6, RBMY1A3P, FAM197Y4, TSPY10, COPS6, FDPSP2, DTX2, GAL3ST4, GPC2, DPP6, NCAPG2, SPATC1, OPLAH, MYL10, PDGFA, PTCD1, BUD31, ZNF789, FLJ44511, SMARCD3, MIR671, MIR4658, TRAPPC14, GSTK1,
CCL26, WDR86, TMEM139, PPP1R35, LAMTOR4, LOC285889, SPACDR, FLNC, ZKSCAN5, CNPY1, NYAP1, TSC22D4, SBF1P1, ADAM5, GRINA, YTHDF3, UBE3C, SMPD5, ZNF394, GPAA1, ESYT2, TRPV5, CASP2, PCMTD1, SOFU1,
EXOSC4, CYC1, TRPV6, GFUS, PDAP1, TIGD5, PYCR3, MEPCE, OPRK1, LINC01007, ARFGEF1, SH2B2, MIR3907, CRYGN, RPS20, PARP10, NUDT1, FAM110B, INTS1, PRKAG2, FOXK1, KEL, CA8, DENND2A, SNX8,
TAS2R39, PIP, ATP6V1F, FLJ40288, EEF1D, SNORD54, SCRIB, HTR5A-AS1, MIR937, PUF60, SSPOP, RAB2A, MRM2, HTR5A, LRRC24, ZNF3, LOC100129148, PMS2P1, PILRB, PILRA, KAT6A, C8orf82, SHARPIN, MAF1, LRRC14,
MOS, WDR86-AS1, LINC01301, KLRG2, PDE7A, ZNF736, CCDC136, LINC00968, LOC100630923, LUC7L2, PRKRIP1, SMIM19, MTFR1, STAG3, OR9A2, EPHB6, SPDYE3, ZCWPW1, LINC00251, CLEC2L, CASTOR3P, ARHGAP39, RNF32-DT, LOC100130705, MIR548O,
KRABD3, ZSCAN21, HIPK2, INSIG1, LOC100506458, AGK, LOC100289561, LOC402269, CNTNAP2, RECQL4, ZNF467, PSMG3, ADAM2, GPT, SPDYE6, ADGRB1, PPP1R16A, OR6W1P, OR6V1, LOC441239, ZYX, ORAI2, DNAJC5B, SLC33A2, PVRIG

Low copy number (330):
CHRM3-AS2, MBNL1-AS1, KMO, OPN3, ERVK3-1, CHML, MIR4677, FH, EXO1, RGS7, LOC100506929, GREM2, TMEM14EP, MBNL1, OR2T33, OR2T12, WDR64, MIR3123, NAXD, TSEN2, MKRN2OS, CEP170, RAF1, MKRN2, ONECUT3,
FMN2, PRY, TTTY17A, RBMY1J, DAZ2, DAZ1, BPY2, TTTY6, TTTY4, ERICH6B, STK24, OR2T10, ATP7B, OR2T11, ARHGEF7, CCDC70, COL4A2-AS1, TEX29, TTTY23, RAB20, CARS2, COL4A2, TMEM272, PPARG, SIAH3,
LOC100506016, CBY2, SLC15A1, DHRS12, SOX1-OT, C13orf42, TPT1-AS1, CHRM3, GUCY1B2, MIR759, FAM124A, PCDH8, FARP1, ANKRD10, PRECSIT, UBAC2, TPT1, IRS2, NALCN-AS1, DOCK9, ZIC5, ZIC2, ANKRD10-IT1, MIR623, FKSG29,
MIR5693, ABCC4, ING1, CLDN10-AS1, MYO16, GGACT, LOC100507654, SNORA31, DCT, MYO16-AS1, SERPINE3, TGDS, MBNL2, COL4A1, NALCN, SLC25A30, LRTM3, METTL21EP, COG3, CLDN10, OLFM4, WDFY2, ALG11, ERCC5, PCCA-AS1,
TMTC4, SOX1, BIVM-ERCC5, GPC6, EFNB2, TEX30, POGLUT2, BIVM, DZIP1, UBAC2-AS1, SLC10A2, RAP2A, METTL21C, ARGLU1-DT, CLYBL, ARGLU1, GPR180, MIR4703, LINC00443, PCCA, MIR2681, CNMD, UTP14C, NALF1, MIR4705,
ITGBL1, DLEU7, GPR183, LINC00460, RNF113B, IPO5, MIR4306, GPR18, FGF14, TPP2, RNU6-83P, DLEU7-AS1, MIR3170, DNAJC3-DT, DNAJC3, FGF14-IT1, TM9SF2, FGF14-AS2, LCP1, OXGR1, POU4F1, HS6ST3, LIG4, TNFSF13B, ABHD13,
GPC6-AS2, LINC00359, LMO7DN, LMO7, DAOA-AS1, DAOA, LINC00343, ACOD1, MIR1267, BTF3P11, RNASEH2B, LINC00379, EBPL, RUBCNL, GOLGA2P2Y, TTTY3B, CDY1B, BPY2B, TTTY17B, TTTY4B, HTR2A, RNU6-68P, MIR17HG, MIR92A1, MIR17,
MIR19A, MIR19B1, MIR18A, MIR20A, INTS6-AS1, GPC5, TBC1D4, RNASEH2B-AS1, LRCH1, TPTE2P2, INTS6, SOX21, MIR548AS, ARL11, LOC100506859, KCTD12, LINC00563, GPC5-AS1, COMMD6, MIR4501, NEK5, UCHL3, HNRNPA1L2, SUGT1, NEK3,
LOC100129307, CLN5, MRPS31P5, THSD1P1, TPTE2P3, THSD1, CTAGE11P, SCEL, LINC00351, OBI1, LINC00410, VPS36, CKAP2, UGGT2, RNU6-75P, RNU6-72P, MIR3665, SLAIN1, SDCCAG8, SLITRK6, LINC00331, RCBTB1, OBI1-AS1, RNU6-66P, FBXL3,
LINC00353, KPNA3, MYCBP2, MIR622, ST13P4, MYCBP2-AS1, LINC00559, LINC00433, LINC00333, RBM26, RBM26-AS1, NDFIP2, NDFIP2-AS1, SLITRK5, LINC00402, EDNRB-AS1, MIR4500, SUCLA2, CPB2, MIR4500HG, DLEU2, PHF11, CTAGE10P, CYSLTR2, MED4,
PLD5, SLITRK1, EDNRB, LINC00446, DLEU1, MED4-AS1, NUDT15, KLF12, CAB39L, MZT1, KLF5, SETDB2, LINC00347, CPB2-AS1, MLNR, BORA, SPRYD7, CDADC1, LINC00381, ZC3H13, ESD, PCDH17, LOC100288208, MIR3613, ITM2B,
DIAPH3-AS2, RCBTB2, TDRD3, TRIM13, KCNRG, LINC00462, MIR15A, MIR16-1, MIR4704, PIBF1, LOC730236, FNDC3A, PCDH9, DIAPH3, RBMY2EP, RBMY1B, RBMY1A1, DIS3, PCDH9-AS3, RNU6-79P, RB1-DT, LINC00348, DIAPH3-AS1, LINC00558, ATXN8OS,
MIR548X2, DACH1, PCDH9-AS2, MIR1297, PCDH20, MIR3169, LINC00458, KLHL1, RBMY1F, LOC100509646, TTTY6B, RBMY1E, RBMY1D, PRY2, RB1, MIR5007, LPAR6, LINC00550, RNU6-81P, LOC647264, OR7E156P, PRR20A, PRR20B, PRR20C, PRR20D,
PRR20E, TTTY5, RBMY2FP, GMDS, LOC100652931

Gene set: IM-95M
cell line derived from stomach (Klijn et al., Nat. Biotechnol., 2015)
